# regulation of double-strand break repair via nonhomologous end joining

Organism: Mus musculus
Source: Gene Ontology annotations
Aspect: biological process
Evidence codes: IEA electronic annotation; IMP mutant phenotype; ISO sequence orthology; ISS sequence or structural similarity

Any process that modulates the frequency, rate or extent of double-strand break repair via nonhomologous end joining.

Genes annotated directly (7):
- Dek (DEK proto-oncogene): acts upstream of or within, IMP (regulates double-strand break repair via nonhomologous end joining) PMID:21653549
- Mrnip (MRN complex interacting protein): involved in, ISS; IEA; ISO
- Nsd2 (nuclear receptor binding SET domain protein 2): acts upstream of or within, IMP PMID:23241889
- Pot1a (protection of telomeres 1A): involved in, ISO
- Pot1b (protection of telomeres 1B): involved in, ISO
- Shld1 (shieldin complex subunit 1): involved in, IEA
- Usp51 (ubiquitin specific protease 51): involved in, IEA; ISO

Shown not to apply (2):
- Actr2 (actin related protein 2): involved in, ISS
- Was (Wiskott-Aldrich syndrome): involved in, ISS

Further genes annotated to more specific terms (22):
- Aunip (aurora kinase A and ninein interacting protein)
- Cyren (cell cycle regulator of NHEJ)
- Ercc6 (excision repair cross-complementing rodent repair deficiency, complementation group 6)
- Fh1 (fumarate hydratase 1)
- Hmga2 (high mobility group AT-hook 2)
- Hsf1 (heat shock factor 1)
- Kdm4d (lysine (K)-specific demethylase 4D)
- Kmt5b (lysine methyltransferase 5B)
- Kmt5c (lysine methyltransferase 5C)
- Mad2l2 (MAD2 mitotic arrest deficient-like 2)
- Mre11a (MRE11A homolog A, double strand break repair nuclease)
- Nudt16l1 (nudix hydrolase 16 like 1)
- Parp3 (poly (ADP-ribose) polymerase family, member 3)
- Pnkp (polynucleotide kinase 3'- phosphatase)
- Prkdc (protein kinase, DNA activated, catalytic polypeptide)
- Rif1 (replication timing regulatory factor 1)
- Setmar (SET domain without mariner transposase fusion)
- Shld2 (shieldin complex subunit 2)
- Shld3 (shieldin complex subunit 3)
- Smchd1 (SMC hinge domain containing 1)
- Top2b (topoisomerase (DNA) II beta)
- Wrap53 (WD repeat containing, antisense to Trp53)

Identifier: GO:2001032
Synonyms: regulation of NHEJ
Parent terms: is a regulation of double-strand break repair
Regulates: regulates double-strand break repair via nonhomologous end joining
Child terms with annotated genes: negative regulation of double-strand break repair via nonhomologous end joining (7); positive regulation of double-strand break repair via nonhomologous end joining (17)
